Organism: Mus musculus
Source: Alliance of Genome Resources disease annotations
Evidence codes: IEA electronic annotation

Associated genes (1):
- Zpbp (zona pellucida binding protein): implicated via orthology, IEA based on ZPBP (Hsa)

Disease: spermatogenic failure 66
A spermatogenic failure characterized by total globozoospermia that has material basis in homozygous mutation in the ZPBP gene on chromosome 7p12.2.
Identifier: DOID:0070565
Synonyms: SPGF66; ZPBP-RELATED CONDITION
Parent terms: is a autosomal recessive disease; is a male infertility due to globozoospermia
